GO term: fucokinase activity
Species: Rattus norvegicus
Database: Gene Ontology annotations
Description: Catalysis of the reaction: L-fucose + ATP = beta-L-fucose 1-phosphate + ADP + 2 H+.
Identifier: GO:0050201
Parent terms: is a kinase activity; is a phosphotransferase activity, alcohol group as acceptor
Aspect: molecular function
Evidence codes: IEA electronic annotation; ISO sequence orthology

Genes annotated directly (1):
- Fcsk (fucose kinase): enables, IEA; ISO
